Aggressive Periodontitis
Homo sapiens, Harmonizome dataset DisGeNET Gene-Disease Associations

A periodontitis that is characterized by rapid attachment loss and bone destruction in the presence of little local factors such as dental plaque and dental calculus resulting in inflammation and a loss of periodontium. (Human Disease Ontology, DOID_1474)

Link: https://www.disgenet.org/browser/0/1/0/C0031106
Set type: disease
Association: gene-disease associations curated from genetic association studies
Measurement: genetic association by data aggregation from genome-wide association and other genetic association studies

Genes (177):
ADAM23, ADGRG6, AIM2, ALOX5, AP1S3, APOH, ATN1, BAD, BEGAIN, BRINP3, CAMP, CASP8, CASP9, CCL2, CCL3, CCR2, CCR5, CCR6, CD14, CD28, CDKN2A, CDKN2B, CDX2, CFB, CIRSR,
CKAP2L, CLU, CNOT8, CSF1, CSF3, CTLA4, CTSC, CTSD, CXCL10, CXCL8, CXCL9, CXCR3, CYBA, CYP1A1, DECR1, DEFA1, DEFA1B, DEFB1, DEFB4A, DEFB4B, DGKA, EEFSEC, ELN, ESR2, FCAR,
FCGR2A, FCGR3A, FCGR3B, FPR1, GATA3, GC, GLT6D1, GNAS, GPRC6A, GPRIN1, GSTM1, GSTT1, HLA-A, HLA-B, HLA-C, HLA-DQA1, HLA-DQB1, HLA-DRB1, HSPA14, HSPB1, HSPB2, HSPB3, HSPD1, HTRA1, IFNG,
IFNL1, IFNL2, IFNL3, IGF1R, IL10, IL12RB2, IL13, IL17A, IL17C, IL17RA, IL18, IL19, IL1A, IL1B, IL1R1, IL1R2, IL1RN, IL2, IL20, IL23A, IL24, IL2RA, IL36RN, IL37, IL4,
IL6, INHA, IRF5, ISG20, ITGAL, ITGAM, ITGB2, KCNJ5, KLF6, KRT23, KRT25, LCN2, LRPAP1, LTA, LTF, MBL2, MKLN1, MMP1, MMP2, MMP25, MMP28, MMP3, MMP8, MMP9, MPO,
MT-CO2, MUC2, MUC5AC, MUC6, NOD1, NOD2, NOS2, NOTCH1, OSTCP2, PAFAH1B1, PES1, PI3, PLG, PON1, POPDC2, POSTN, PRDM1, PRTN3, PTGS2, PYDC2, RBM45, S100A8, SCN4A, SELE, SELENOS,
SERPINA1, SFXN1, SIGLEC5, SLAMF7, SLC23A1, SLC6A4, SMAD4, SMAD7, SMPD3, STAT1, TGFBRAP1, TIMP2, TLR2, TLR4, TNF, TNFRSF11B, TNFRSF1B, TP53, TPO, TREM1, TYK2, UBE3D, UCN2, VCAM1, VDR,
WNT5A, ZNF136
